# metal ion transport

Organism: Nakaseomyces glabratus CBS 138
Source: Gene Ontology annotations
Aspect: biological process
Evidence codes: IEA electronic annotation

The directed movement of metal ions, any metal ion with an electric charge, into, out of or within a cell, or between cells, by means of some agent such as a transporter or pore.

Genes annotated directly: acts upstream of or within, IEA (11):
- CAGL0E01969g
- CAGL0K05577g
- CAGL0E01617g
- CAGL0I05280g
- CAGL0J00407g
- CAGL0M13233g
- CAGL0M08250g
- SMF3 (putative divalent metal ion transporter SMF3)
- CAGL0M07249g
- CAGL0E01353g
- CAGL0M04301g

Further genes annotated to more specific terms (21):
- CAGL0A00517g
- CAGL0D04708g
- CAGL0E05940g
- CAGL0G07337g
- CAGL0I02508g
- CAGL0I04312g
- CAGL0J01870g
- CAGL0L03476g
- CCH1 (calcium channel protein CCH1)
- CNH1
- ECM7 (Ecm7p)
- ENA1
- FRE6
- FTH1 (Fth1p)
- FTR1 (high-affinity iron permease FTR1)
- HAP5 (Hap5p)
- MID1 (Mid1p)
- PIL1 (lipid-binding protein PIL1)
- SIT1
- TRK1 (Trk1p)
- VPS34 (phosphatidylinositol 3-kinase VPS34)

Identifier: GO:0030001
Parent terms: is a monoatomic cation transport
Child terms with annotated genes: transition metal ion transport (14); potassium ion transport (4); sodium ion transport (3); calcium ion transport (7); magnesium ion transport (2)
